Organism: Homo sapiens
Source: Rat Genome Database Pathway Ontology annotations
Evidence codes: ISO sequence orthology; TAS traceable author statement

Genes annotated directly (5):
- DDC (dopa decarboxylase): TAS PMID:19342614
- SLC18A2 (solute carrier family 18 member A2): ISO PMID:19903816
- DBH (dopamine beta-hydroxylase): TAS PMID:19342614
- QDPR (quinoid dihydropteridine reductase): TAS PMID:19342614
- TH (tyrosine hydroxylase): TAS PMID:19342614

Pathway: norepinephrine biosynthetic pathway
Those metabolic reactions involved in the biosynthesis of norepinephrine. Norepinephrine is primarily synthesized in sympathetic neurons in response to stresses such as cold or pain.
Identifier: PW:0000804
Parent terms: is a norepinephrine metabolic pathway; is a catecholamine biosynthetic pathway
